FOXP4 (forkhead box P4)
Homo sapiens, ChEA3 tissue library, ovary

Content: genes co-expressed with the factor in samples of this tissue

Co-expressed genes (300):
FOXD4, TMEM132E, LRRC4B, C1QL4, ARX, PCDH8, ALX4, NRXN2, LRRTM1, VASN, FOXD4L1, GPRC5B, MXRA5Y, ROR2, RP11-496I2.7, GRK1, CMTM5, KCNC1, ZNF786, SLIT1, RP11-697E2.12, PCDHA2, CENPVL3, MAG, CCDC78,
MAFIP, VWFP1, FLRT1, RAX2, CD248, TNRC18, RBMXL3, NOTCH3, TPBGL, GPR20, ARMC5, RP13-395E19.2, SEMA3G, DNAAF5, ZNF703, ZBTB12, RPL5P7, TSC2, GLIS2, SSPOP, TRIL, C1QTNF4, RP11-49P4.7, SPSB3, RP11-335E8.1,
GARS1P1, MAPK8IP3, ADRA1D, ST8SIA2, VAX2, RP11-736N17.11, CTNNA2, ALK, ZNF648, TSSK2, NAA60, PCDHA1, PAX2, CASKIN1, CHRNA1, KCNH2, KCNG3, ZNF282, MED12, RTN4R, GLI2, GDF5, DVL3, PYY, TELO2,
INTS1, PRRT4, AL034550.1, TECPR2, AC009336.19, PDK2, KRABD3, HOXD11, HS6ST1P1, SCN5A, ZNF425, TCF7L1, CHTF18, AP000344.4, KCP, LHX1, RHBDL1, PCDHB18P, PTPRS, GOLGA2P8, MEX3A, WDR86, SLC7A8, KCND3, TTYH3,
NHLRC4, FAM171A2, RP11-460E7.8, AC009517.2, XAB2, CPXM1, ARHGEF17, FOXO3B, DTX1, NTN3, WDR24, USH1G, IRF2BPL, SLC18A3, MATN4, ADAMTS10, EBLN1, TCEA2, ZNF618, AC005336.5, ZNF212, DIO3, WDR6, PDZD4, AC112497.1,
LLGL1, CCDC71, FAM181A, NR5A1, BRI3P1, PPY2P, CREBBP, ISYNA1, SIX6, SCARF2, PRKAR1B, RAB11B, CYP26B1, DPYSL4, PCDHA7, RP11-1212A22.1, PFN3, AC007389.1, RPTOR, RP11-496I2.4, ZIC4, TMEM132A, TBL3, GPR45, OAF,
RP11-293B20.2, E4F1, POLR2A, PHC1P1, CGB1, ESPNL, GRM4, PDIA4, SLC60A1, ZBTB45P1, B4GALNT4, BCAN, VWF, VN1R25P, TGFB3, RCOR2, BTBD17, PTPN23, TCF3, H3C6, KIRREL3, CPNE6, DCHS1, EHMT2, MLST8,
SNHG33, FZD2, FGFR1, RP11-69A21.2, ATP2B3, SOX21, RP1-137F1.3, LRPAP1, DUX4L33, DNASE1L2, TRAPPC5, DOC2B, PKD1P1, ZNF598, RP11-670N15.2, CLCN7, ZNF205, RP4-539M6.18, LRIG1, CSPG4P11, TMEM108, PKD1P6, KCNF1, METTL24, SLC13A4,
NTHL1, FBN3, CENPVL1, RP11-141O19.1, SEPTIN5, PLXNA2, SV2C, NACAD, RPL36P18, LDB1, AC012358.4, TMEM121B, SAMD11, NELL1, SEPHS1P4, CRAMP1, FGF17, HOXD13, CHRNG, IGLL1, TTYH2, FUS, UNKL, GPR162, PCDHB12,
RP4-800G7.2, WNT9A, CDKN1C, KCNJ12, AC092162.2, CACNA1G, ASPNAT, HCFC1, HOXD9, CRB2, KCNA5, AC079112.1, AC010975.2, EPHB3, SV2B, NALF2, CACNG5, PCGF2, PKD1, CLIP3, RIPPLY1, KEAP1, ENHO, RNF26, TLE5,
MAMLD1, RUSF1, ADGRB2, SLC22A12, CTB-180A7.8, ARHGEF40, CSPG4P10, RP13-13A3.1, CASKIN2, NT5DC2, PTCH1, MGRN1, RP11-795J1.2, ZDHHC20P3, RP11-613H2.1, OR4E1, MAGEL2, GPSM1, TBL2, PNMA8B, RP11-644F5.12, RAB40C, PLAC9, CSPG4P13, ZNF853,
DACT2, LGI3, NELFB, OR7E31P, DUSP9, CILP2, RP11-325L12.3, WDR90, ASB12, IFT140, H3C12, CTBP2P8, RP11-85L21.5, GPR135, HOXD10, PKDCC, ONECUT2, VPS37D, INSRR, GAS1, H4C9, CRHR2, SCAP, BRAT1, NPHP4
